# Shock

Organism: Homo sapiens
Source: miEAA, miRWalk Diseases mature

microRNAs (2):
- hsa-let-7b-5p
- hsa-miR-223-3p
